Organism: Rattus norvegicus
Source: Gene Ontology annotations
Aspect: biological process
Evidence codes: IBA biological aspect of ancestor; IDA direct assay; IEA electronic annotation; IMP mutant phenotype; ISO sequence orthology; ISS sequence or structural similarity

Genes annotated directly (9):
- Cyp11a1 (cytochrome P450, family 11, subfamily a, polypeptide 1): acts upstream of or within, ISO | involved in, IMP PMID:19190754; IDA PMID:19665544; IBA; IEA; 1 more
- Cyp11b2 (cytochrome P450, family 11, subfamily b, polypeptide 2): involved in, IDA PMID:11832364; ISO
- Cyp11b3 (cytochrome P450, family 11, subfamily b, polypeptide 3): involved in, ISO
- Cyp21a1 (cytochrome P450, family 21, subfamily a, polypeptide 1): involved in, IMP PMID:9408081
- Cyp27a1 (cytochrome P450, family 27, subfamily a, polypeptide 1): involved in, ISS
- Hsd3b1 (hydroxy-delta-5-steroid dehydrogenase, 3 beta- and steroid delta-isomerase 1): involved in, IMP PMID:19190754
- Hsd3b2 (hydroxy-delta-5-steroid dehydrogenase, 3 beta- and steroid delta-isomerase 2): involved in, IDA PMID:1985917
- Star (steroidogenic acute regulatory protein): involved in, IEA; ISO
- Tspo (translocator protein): involved in, IEA; ISO

Further genes annotated to more specific terms (5):
Cacna1h, Cyp11b1, Cyp11b2l1, Scp2, Stard3

GO term: C21-steroid hormone biosynthetic process
The chemical reactions and pathways resulting in the formation of C21-steroid hormones, steroid compounds containing 21 carbons which function as hormones.
Identifier: GO:0006700
Synonyms: C21-steroid hormone anabolism; C21-steroid hormone biosynthesis; C21-steroid hormone formation; C21-steroid hormone synthesis
Parent terms: is a C21-steroid hormone metabolic process; is a hormone biosynthetic process; is a steroid hormone biosynthetic process
Child terms with annotated genes: progesterone biosynthetic process (3); aldosterone biosynthetic process (5)
